# spastic ataxia 2

Organism: Xenopus tropicalis
Source: Alliance of Genome Resources disease annotations
Evidence codes: IEA electronic annotation

A spastic ataxia that is characterized by cerebellar ataxia, spasticity and peripheral neuropathy in the first two decades of life, has material basis in homozygous mutation in the KIF1C gene on chromosome 17p13.

Associated genes (1):
- kif1c (kinesin family member 1C): implicated via orthology, IEA based on KIF1C (Hsa)

Identifier: DOID:0050941
Synonyms: spastic ataxia 2, autosomal recessive; SPAX2
Parent terms: is a autosomal recessive disease; is a spastic ataxia; is a hereditary spastic paraplegia
